Organism: Homo sapiens
Source: DisGeNET, all sources
Class: Disease or Syndrome

Score 0.1 to 0.3 (1):
DMD

Score below 0.1, mostly text-mined (69):
DAG1 PABPN1 PINK1 MSTN DYSF FKRP CAPN3 CLU CRMP1 NOTCH3 TBP UTRN DENR DNM1L ARIH2 TARDBP DAPK2 CISD2 ACTA1 PARP1 AR ATP2A1 ATP2A2 BMP2 CTF1
DES DNAH8 FKTN FHL1 FRG1 GAA HGF IL10 ITGAM MB MME MYH2 OPA1 PRKN PAX7 PPID RET RGS12 SGCB SGCG SOD1 STIM1 CCT3 TYRP1 UCP1
BHLHE40 MYOT TBPL1 PPIF HEXIM1 CLP1 PANX1 CNNM1 TRPV2 PTRH2 SIL1 MUL1 COLEC12 PANX3 CBLL2 GPR180 CENPX MIR146A DUX4

Disease: Muscle degeneration
UMLS: C0234958
